microRNA set: cerebellar cortex morphogenesis (GO:0021696)
Species: Mus musculus
Database: miEAA, GO Annotations indirect mature

microRNAs (17):
- mmu-miR-125b-5p
- mmu-miR-149-5p
- mmu-miR-24-3p
- mmu-miR-26a-5p
- mmu-miR-29b-1-5p
- mmu-miR-301b-3p
- mmu-miR-324-5p
- mmu-miR-326-3p
- mmu-miR-466d-5p
- mmu-miR-466h-5p
- mmu-miR-466i-5p
- mmu-miR-466j
- mmu-miR-466k
- mmu-miR-466l-5p
- mmu-miR-466m-5p
- mmu-miR-466n-5p
- mmu-miR-669m-5p
